GO term: positive regulation of microtubule polymerization
Species: Aspergillus nidulans FGSC A4
Database: Gene Ontology annotations
Description: Any process that activates or increases the frequency, rate or extent of microtubule polymerization.
Identifier: GO:0031116
Synonyms: up regulation of microtubule polymerization; up-regulation of microtubule polymerization; upregulation of microtubule polymerization
Parent terms: is a positive regulation of microtubule polymerization or depolymerization; is a regulation of microtubule polymerization; is a positive regulation of protein polymerization; is a positive regulation of supramolecular fiber organization
Regulates: positively regulates microtubule polymerization
Aspect: biological process
Evidence codes: IBA biological aspect of ancestor; IEA electronic annotation

Genes annotated directly (2):
- nap1 (histone chaperone NAP1): involved in, IEA
- ANIA_10478 (uncharacterized protein): involved in, IBA
